Curated Gene Ontology annotations of one organism
Evidence codes: EXP inferred from experiment

extracellular region (cellular component, GO:0005576)
- A0A5P9K470 (Dermaseptin-SP2): located in, EXP PMID:31422479; located in, EXP PMID:31671555
- A0A5P9K5G4 (Dermaseptin-SP5): located in, EXP PMID:31422479; located in, EXP PMID:31671555
- A0A5P9K6A8 (Dermaseptin-SP4): located in, EXP PMID:31422479; located in, EXP PMID:31671555
- A0A5Q0MUM5 ([Ser6, Val10, Asp11]-phyllokinin): located in, EXP PMID:31671555
- A0A5P9K461 (Phylloseptin-SP1): located in, EXP PMID:31671555
- A0A5P9K9Z4 (Dermaseptin-SP3): located in, EXP PMID:31671555; located in, EXP PMID:31422479
- A0A5Q0MUT1 ([Thr6, Val10, Asp11]-phyllokinin): located in, EXP PMID:31671555
- A0A5Q0MU22 (Medusin-AS): located in, EXP PMID:31671555

Organism: Agalychnis spurrelli
